Disease: methylmalonic acidemia cblA type
Species: Homo sapiens
Database: Rat Genome Database disease ontology annotations
Description: A methylmalonic acidemia characterized by autosomal recessive inheritance, defects in the synthesis of AdoCbl, vitamin B12 therapy responsiveness and that has material basis in homozygous or compound heterozygous mutation in the MMAA gene on chromosome 4q31.
Identifier: DOID:0060742
Synonyms: cblA methylmalonic acidemia; cobalamin A disease; MACA; methylmalonic acidemia cb1A type; methylmalonic acidemia due to methylmalonyl-CoA mutase deficiency; methylmalonic aciduria (cobalamin deficiency) cblA type
Parent terms: is a methylmalonic acidemia
Evidence codes: EXP inferred from experiment; IAGP association of genotype and phenotype

Genes annotated directly (1):
- MMAA (metabolism of cobalamin associated A): EXP from CTD; IAGP from ClinVar; IAGP from OMIM; 12 more
